Organism: Homo sapiens
Source: miEAA, GO Annotations indirect mature

microRNAs (64):
- hsa-miR-4255
- hsa-miR-744-5p
- hsa-miR-6816-5p
- hsa-miR-1306-5p
- hsa-miR-769-3p
- hsa-miR-770-5p
- hsa-miR-133a-3p
- hsa-miR-26b-5p
- hsa-miR-4691-5p
- hsa-miR-215-5p
- hsa-miR-199b-5p
- hsa-miR-615-3p
- hsa-miR-155-5p
- hsa-miR-206
- hsa-miR-3196
- hsa-miR-513b-3p
- hsa-miR-4467
- hsa-miR-607
- hsa-miR-204-5p
- hsa-miR-218-5p
- hsa-miR-584-3p
- hsa-miR-4277
- hsa-miR-3671
- hsa-miR-1260b
- hsa-miR-4767
- hsa-miR-192-5p
- hsa-miR-3177-3p
- hsa-miR-4750-5p
- hsa-miR-6749-3p
- hsa-miR-6792-3p
- hsa-miR-125a-5p
- hsa-miR-4659a-3p
- hsa-miR-4659a-5p
- hsa-miR-3940-3p
- hsa-miR-3180-3p
- hsa-miR-1-3p
- hsa-miR-4264
- hsa-miR-105-5p
- hsa-miR-8072
- hsa-miR-4326
- hsa-miR-222-3p
- hsa-miR-4778-3p
- hsa-miR-4659b-3p
- hsa-miR-132-3p
- hsa-miR-199a-5p
- hsa-miR-6879-3p
- hsa-miR-3682-5p
- hsa-miR-100-5p
- hsa-miR-3960
- hsa-miR-181d-5p
- hsa-miR-18a-3p
- hsa-miR-335-5p
- hsa-miR-4797-3p
- hsa-miR-4659b-5p
- hsa-miR-7853-5p
- hsa-miR-484
- hsa-miR-197-3p
- hsa-miR-4712-5p
- hsa-miR-92a-3p
- hsa-miR-671-5p
- hsa-miR-3180
- hsa-miR-378a-3p
- hsa-miR-6872-3p
- hsa-miR-6499-5p

microRNA set: positive regulation of plasminogen activation (GO:0010756)
